Organism: Homo sapiens
Source: Alliance of Genome Resources disease annotations
Evidence codes: IAGP association of genotype and phenotype; IEA electronic annotation

Associated genes (3):
- ZIC1 (Zic family zinc finger 1): implicated via orthology, IEA based on Zic1 (Mmu) | implicated, IAGP PMID:15338008
- ZIC4 (Zic family zinc finger 4): implicated via orthology, IEA based on Zic4 (Mmu)
- ZNF423 (zinc finger protein 423): implicated via orthology, IEA based on Zfp423 (Mmu)

Further genes annotated to more specific terms (6):
- AP1S2 (adaptor related protein complex 1 subunit sigma 2)
- CCDC22 (CCC complex scaffolding subunit CCDC22)
- DPYSL5 (dihydropyrimidinase like 5)
- NPHP3 (nephrocystin 3)
- VPS35L (VPS35 endosomal protein sorting factor like)
- WASHC5 (WASH complex subunit 5)

Disease: Dandy-Walker syndrome
A cerebellar disease that is characterized by hypoplasia and upward rotation of the cerebellar vermis and cystic dilation of the fourth ventricle.
Identifier: DOID:2785
Synonyms: atresia of foramina of Magendie and Luschka; Dandy-Walker complex; Dandy-Walker deformities; Dandy-Walker deformity; DWS; familial Dandy-Walker syndrome
Parent terms: is a hydrocephalus; is a syndrome; is a cerebellar disease; is a Nervous System Malformations
Child terms with annotated genes: Ritscher-Schinzel syndrome (4); syndromic X-linked intellectual disability 5 (1); Dandy Walker Cyst (1)
